Organism: Homo sapiens
Source: Harmonizome dataset InterPro Predicted Protein Domain Annotations
Set type: protein domain
Association: protein-protein domain associations by sequence similarity to domain signatures
Measurement: association by computational motif search

Genes (17):
- PLA2G4E (phospholipase A2 group IVE)
- PNPLA2 (patatin like domain 2, triacylglycerol lipase)
- PNPLA3 (patatin like domain 3, 1-acylglycerol-3-phosphate O-acyltransferase)
- PLA2G4F (phospholipase A2 group IVF)
- PLA2G4D (phospholipase A2 group IVD)
- FASN (fatty acid synthase)
- PNPLA8 (patatin like domain 8, phospholipase A2)
- PNPLA6 (patatin like domain 6, lysophospholipase)
- PNPLA4 (patatin like domain 4, phospholipase and triacylglycerol lipase)
- PLA2G4B (phospholipase A2 group IVB)
- PNPLA7 (patatin like domain 7, lysophospholipase)
- PLA2G4A (phospholipase A2 group IVA)
- PLA2G4C (phospholipase A2 group IVC)
- PNPLA5 (patatin like domain 5, triacylglycerol lipase)
- PNPLA1 (patatin like domain 1, omega-hydroxyceramide transacylase)
- MCAT (malonyl-CoA-acyl carrier protein transacylase)
- PLA2G6 (phospholipase A2 group VI)

Set: Acyl transferase/acyl hydrolase/lysophospholipase
Link: https://www.ebi.ac.uk/interpro/entry/IPR016035
